# Decreased Kidney Weight MP:0003918

Organism: Mus musculus
Source: Enrichr library MGI Mammalian Phenotype Level 4 2024
Set type: genes associated with a phenotype
Resource: http://www.informatics.jax.org/

Genes (60):
Chst14 Slc3a1 Ptgs2 Umod Hsd17b3 Prep Hsd17b2 Lrrk2 Tkt Prkab1 Eif3m Zfp521 Atp7a Smad3 Bmal1 Bcl2 Gdnf Igfbp2 Igf2 Cxcr2 Mdm2 Tsc22d1 Aprt Sik3 G0s2
Efemp1 Atp6ap2 Fgf20 Mstn Pou3f3 Cobll1 Dedd Ghr Nono Por Rhobtb3 Nos3 Fgl2 Mllt3 Lgr4 Glis2 Ret Prl3d1 Lin7c Agtr2 Slc14a2 Nhlh2 Ptgis Arid1b Kiss1
Ace REN Psap Cxcl14 Kcnq1ot1 Mocos Slc4a4 Kiss1r Trp53 Cyp27a1
